Organism: Homo sapiens
Source: Enrichr library DisGeNET
Set type: genes associated with a disease
Resource: https://www.disgenet.org

Genes (38):
ANKRD55, CD247, CHRNA1, CHRND, CHRNG, CHST14, CLCN7, COL1A1, COL2A1, COL3A1, COL5A1, COL5A2, COMP, EBP, EXT1, GCDH, HFE, HGD, IL2RA, IL2RB, KIF7, MTHFR, NLRC4, NLRP3, PHEX,
PLOD1, PTPN2, PTPN22, RECQL4, SLC40A1, SMARCA2, SSR4, STAT4, TCTN3, TGDS, TRPS1, TYK2, VDR

Gene list: Dislocations
